Gene set: Dlx2
Species: Mus musculus (genes given as human orthologs)
Database: Harmonizome dataset JASPAR Predicted Mouse Transcription Factor Targets 2025
Description: distal-less homeobox 2. Many vertebrate homeo box-containing genes have been identified on the basis of their sequence similarity with Drosophila developmental genes. Members of the Dlx gene family contain a homeobox that is related to that of Distal-less (Dll), a gene expressed in the head and limbs of the developing fruit fly. The Distal-less (Dlx) family of genes comprises at least 6 different members, DLX1-DLX6. The DLX proteins are postulated to play a role in forebrain and craniofacial development. This gene is located in a tail-to-tail configuration with another member of the gene family on the long arm of chromosome 2. [provided by RefSeq, Jul 2008] (NCBI Entrez Gene Database, 1746)
Link: https://ncbi.nlm.nih.gov/gene/13392
Set type: transcription factor
Association: target gene-transcription factor associations predicted using known transcription factor binding site motifs
Measurement: association by computational motif search

Genes (1046):
SYCP3, SPIN2B, VN1R5, PRAMEF7, OR8K3, OR5P2, OR4C15, PRL, OR5B3, TAS2R14, OR8G5, SPOP, RBMY1D, CWC22, CLDN34, MRGPRX1, OR2AG2, OR4A16, MSANTD5, ZNF34, CYP3A5, ALYREF, SSX4B, TAS2R10, OR14C36,
OR7G2, OR4B1, OR5T2, CDC5L, KLRC1, OR8H3, SERPINB9, LILRB5, KRTAP4-3, PRSS2, OR14A2, FPR2, PCDHB5, SULT2A1, CCL21, SPATA31F1, OR5K4, SLC22A9, OR10AG1, OR2AK2, OR2H1, OR5H15, CSTA, OR7D4, H2AL3,
OR7E24, RNASE3, PCDHA4, DEFA6, KRTAP10-11, OR4X2, CHIA, FBXW12, TCP10L, OR5M11, OR5D3, OR4K15, OR4L1, IFIT1B, FAM9B, PMEL, ZNF429, OR5AL1, OR5AN1, POTEA, SERPINB3, OR4C11, SIRPB1, OR7G1, DSG1,
CYP2A7, CLEC4C, CES1, TMEM260, PZP, OR10S1, PLPPR2, VN1R4, HSD3B1, OR2T5, OR5W2, OR5L1, OTUD6B, DHRS3, SLCO1A2, IFNA7, TRAT1, CDH19, REG1B, BCL2A1, GAL3ST3, OR4F17, CES2, GSTM1, OR2A1,
OR8A1, H4C15, RGS18, NLRP9, PKD2L2, OR6C70, KRTAP4-5, OR10Q1, OR11H4, OR6C1, CRISP3, TAC3, MAGEB6, PCDHA9, DRGX, ZNF780A, KRTAP4-12, ADH7, OR4C46, LPIN2, ANKRD37, TCL1B, OR3A1, CD200R1, KHDC1L,
OR5D18, OR8D2, GSDMC, CASP1, OR8I2, PCDHB4, OR6C2, MMP12, TAS2R13, SPATA25, FCER2, ZFP69, ASDURF, DNAH5, ZNF536, OR5I1, EIF2D, ERVFRD-1, PFKFB1, PTCH2, TRIM43B, PPP1R1C, IFT74, SPAM1, DNAAF3,
NR4A2, KLRB1, HAVCR1, PRKAB1, REG1A, SLITRK1, OR10D3, LY6S, DTHD1, OR2T35, SPINK9, OR6B3, OLFM4, MLH3, SLC60A2, HORMAD2, OR2AP1, PM20D1, AKR1B10, CD300LF, ACOT1, FSHB, MMP1, SRFBP1, FHIT,
FGF10, ZNF724, GRAMD1C, ERC2, MNDA, OR8D1, MTFR2, SIAH3, EPGN, IDI1, CHGA, PARP4, CPAP, MRPS35, ERMN, KLHDC1, CS, COPS2, THOC1, PNKD, OR4C45, FBXL5, OR10W1, CRTC1, FAIM,
OR4D10, SKIDA1, A1CF, DUSP28, BPIFC, DCX, SRMS, P2RY14, RNF6, H2BC13, COX17, NQO1, PPM1K, ANKRD22, OR52N2, ANGEL2, ERCC5, OR6K2, RMP64, FRMPD4, SELENOI, IL23R, FYB1, MED19, ZC3H12B,
CERKL, NEUROD1, CSRNP3, E2F4, MED30, PIK3C2G, IRGM, MTMR2, FAM50B, NMT1, OR51A7, MTERF2, PKHD1L1, MRTFB, SLC25A17, C5, AADACL4, OLR1, OR10A3, TAS2R7, OR9G4, CHD4, OR10X1, UBXN11, BCL11B,
CAPSL, RNGTT, STK4, DYM, OR2V2, PPP1R17, PREPL, SLCO6A1, PLD3, PBLD, CHCHD3, CYP19A1, OR6C76, DDX18, DMAP1, WDR44, TEFM, DDX54, CASK, ASPA, S100Z, INSIG2, H2BC4, OR5B12, PLPP1,
CAPZA1, SLCO1B1, ELL2, SH2D1B, ARHGAP36, DEFB116, AP5M1, CHRNA5, KRTAP11-1, SPATA9, OR2A12, FGF13, OR10G9, C4BPA, OR5AC2, DMTF1, PGAP1, ATP5F1B, MS4A6A, RCBTB2, KITLG, SMIM40, FMO1, HAO1, PARP16,
OR5M1, CLPTM1, LNX1, PPT1, CDK14, CD83, IL6ST-DT, OR4C6, SGPP2, OR13J1, MYRFL, RPLP1, CENPW, TAS2R42, GLYAT, DCAF17, LBX1, RPL29, YPEL1, RLBP1, MGAM2, DLGAP1, SCPPPQ1, TTL, ALDH3A1,
SAMSN1, CDK4, OR5T3, OR10C1, MAGEB5, NECAP1, SLC25A30, FRY, BRMS1L, OR4C16, CDC42SE1, SELENBP1, FDCSP, TXNL4B, DHX38, ZNF233, FAM43A, PDE6C, CLEC2D, VSNL1, ACSM2B, TCEAL6, SLFN12L, SYT3, LBX2,
PCDHB3, MAPRE2, MID1IP1, ATP6V0D2, IMMP2L, TM9SF4, DCTN2, OR5K3, HNRNPC, DPY30, MRPL41, NLRP14, TMEM167A, CPAMD8, PRPS1L1, MMP27, OR5K2, OSGEPL1, DEFB4B, NLRP4, SSBP3, NUP160, SAP18, KRTAP15-1, IFIT3,
LSM10, OR2T7, RNF113A, TRIM31, AP4S1, KRT20, MS4A8, UPF3B, NHLH2, TMEFF2, PRR23B, RBMXL1, RBM44, DYNC1I2, OR4E1, SPATA31G1, PAX9, OXNAD1, OR4K2, MAOB, TFEC, ADCY8, OR5M3, MFAP1, OR2AJ1,
SFT2D1, JKAMP, ADORA3, TMIGD3, ID2, SMCO1, SPPL2A, SERPINI2, ALPK1, LAMA2, C2CD5, SLC10A2, CHRM2, CXCR1, NUDT21, LMF1, SALL3, RCOR1, H2AB2, SH3D19, SPATA7, ATP11B, VLDLR, NTN1, ARMCX1,
HOXB4, SURF6, CYB5B, NT5C3A, SPINK5, LOC112694756, NOX4, MAML2, DEFB105B, LSM14A, PRKAG2, CHCHD4, M1AP, MOCS1, LYZL6, YPEL5, CRLS1, SLC6A9, CPA1, GRID2, CLPX, COL11A2, SELENOP, TMPRSS6, MBD3L5,
KLHL24, NEK4, CDCA5, ZFPL1, AXDND1, PENK, PNRC1, DPPA2, TMEM74, FEM1C, PGC, TET3, DDX55, ABTB3, TMEM160, QPCT, NALCN, ISOC2, L3MBTL1, ACBD7, TERF2, UGT2A2, TMEM106B, ART4, PATE3,
WASHC3, PHEX, PNISR, PROC, TRMT13, ZNF652, ZNF775, TRIM44, RASL11A, HEY2, DNAJA1, TMEM225, EBF2, PTPRR, MAGEA10, RPL15, SPINK7, NFX1, ING1, PIGC, FAM228B, FBXO46, PLIN1, CLEC12A, NKX1-1,
OR13C8, GATC, TRIAP1, SLC24A4, TBCE, XRCC6, LYVE1, TEKT5, ORM2, RBM8A, FABP2, PLA2G4C, DTD1, NTNG2, LRRC39, CRISPLD1, SERPINA3, BCL2L15, IREB2, SP9, CLDN20, ACTBL2, IL22, PCDHGA12, ZNF800,
LRIF1, KCNJ13, GOLGB1, MS4A1, STK24, TTC4, OR2Y1, SPAG17, ZFHX3, CCNT1, SPMIP11, KCNC3, OR8K1, EHBP1, AGA, RSL1D1, MTPAP, DDX3Y, WAC, RAG2, ELAC1, NAT8, TOP2A, ATP5MC2, CEP295NL,
ESRRG, RNF150, ABHD12B, OR6C6, DTNA, OR1N1, CMTR2, XCL1, TFRC, ZDHHC13, MED27, KCNE4, CHI3L1, RSPH10B, DARS2, OR10G6, CCNC, OR10AD1, TPBG, PLSCR1, VPS25, RPP38, FCHSD2, ALAS2, HIKESHI,
TM4SF19, PRTG, EXT2, LPAR6, MIA, OR2A2, TENT5D, RPS14, HNF1A, WNT11, ADARB2, OR8B12, ABCD2, DCAKD, METTL2B, PITPNM1, OR10Z1, NFIA, SCO2, GCLC, ZXDC, CAPN6, DOK7, CREB5, OR4A15,
DNMT3A, KRTAP5-11, UNC80, STX19, SMIM15, ZNF212, TFEB, OR56B1, HCFC1R1, ARHGEF33, SMNDC1, D2HGDH, OR2W1, TECTB, LIPH, EYA1, MOK, DPT, OR51F1, CEACAM18, SEC23IP, TNFSF15, AGBL4, OR56A3, CEP43,
GNAT3, QRFPR, HOXA3, METTL9, RIPPLY2, KRTAP13-3, KDM4C, LPAR4, SERPINB2, TAF5, TREM1, INSYN2B, EPHX4, CCNB2, SUPT4H1, RNF128, TMEM69, GNG5B, LHFPL7, SCN2A, ATP6V1H, OR2L13, PCDHGA3, TMBIM1, RTCA,
AGTRAP, AADACL2, HDGF, ANGPTL3, TCTN1, OR8U3, ITGA10, JPT2, CLK4, DIAPH2, SPATA46, MED18, RDH16, NECTIN4, SPINK6, CPNE2, SULT1E1, COMMD5, SERPINA1, PLAA, HSPA9, SNX19, FZD2, MAT2B, ERRFI1,
CTF1, GFRAL, CORT, NEB, ZKSCAN1, OR12D3, IQCJ, FJX1, STK25, FAM90A19, FASN, FLRT2, SEC61G, CHODL, NIPSNAP3A, FMN2, SULF1, KLB, GC, GOLGA8G, BLVRA, CATSPERH, CKS2, DCUN1D1, TRDN,
VSTM2A, COX16, KCNIP3, THEM4, SPATC1, UBA3, SPCS3, ZNF804A, ZNF274, OR1J1, CD3E, CPA2, MKNK2, NTAQ1, ACTR8, IL12B, NOP10, RHOU, ARL13B, ANKRD44, KYNU, SNAPC1, LMLN, CCPG1, PIERCE2,
FETUB, TMEM275, SLC6A20, OR52B2, SQOR, LMBRD1, BORCS5, SYNDIG1, OR51C1, TAS2R46, TRIT1, RITA1, SMOX, LACTBL1, HOMER1, ILF2, RHOG, NUAK2, MAPK3, SEC62, TINAGL1, FYB2, MRNIP, BTF3L4, IPMK,
KRTAP5-2, POLK, CCDC17, HECTD3, RRAGC, DCN, PATL1, TMEM213, DZANK1, BUB3, CDK19, PPP4R3C, DPH6, TMCO2, SUMF1, MRPL50, PRSS58, OR51S1, BOLA2B, RHBDF2, RNF7, AIFM2, SGCG, STRN4, TNR,
REPS1, PTGR2, FAM236B, ECI2, AKAP13, NEK2, ATOH7, WDR1, HIRIP3, PCDH9, ACADL, BST2, USP11, CD55, SLC9A4, ING4, LMNTD2, THAP2, OR52A5, OAS1, SGCZ, CRYL1, OOSP2, FLG2, ACTL9,
WDR82, BIRC6, ZFP37, CCDC174, APOM, TRIM66, CYP4F8, KRT33A, CARS2, RMND1, DCPH1, CRACD, TOR1AIP2, RTF1, SLC15A2, WDR27, DLX1, IBSP, OR2F2, TAF7, GPR18, OR5D14, AGR2, MS4A7, GP2,
RPL28, HEXIM2, LMAN1, AGTR1, PKIG, RLIG1, RABEPK, ACOD1, GZMB, LIPM, TFDP2, POLE2, FUZ, BPIFA1, CUL2, EIF1AY, PCDHGA4, TRIM29, SKA1, APBB1IP, CNGA1, HMG20A, PLPP3, OR6C3, EIF4E,
ASB4, ALKAL1, SMCO2, PANK4, CABS1, PSMB7, TAAR8, OR8K5, M6PR, ZNF711, TGFBRAP1, CXXC4, CNPY4, TAF6, TSPYL4, PCDHA11, MCTS1, KNL1, SKA2, RBBP5, OR10H2, SYSRN, SLC17A3, DNAH7, TLR4,
PAQR3, DKK4, STX8, DNAI3, SOS1, TLR8, EMILIN1, DEFB130B, BACC1, SELENOT, OR4F29, CD320, NAA20, DMD, UBR3, IGSF1, ENDOV, OR6C74, HNMT, ARSJ, SEMA3A, PFKM, STK31, DDI1, MAPK14,
POT1, PHYHIPL, ELAVL4, LURAP1L, HMOX2, TFAP2B, TMEM232, PNO1, MRPS33, RPP40, PDE1A, MRPL35, VEGFD, CDH12, OR6B1, OR4K1, ANGPTL1, ZC3H7B, CPLX4, CSPG5, PER1, USP44, HTR3B, TUBB, PANX1,
TP53RK, NUP210L, NME7, KIAA0408, MOGAT1, ECD, FAM149B1, MALSU1, CLDND1, MED4, SERPINB6, ETV3, VXN, KIF2A, FRK, RPL36AL, ZNF334, SPRY1, PTH2R, MMUT, GDI2, CETN2, NSDHL, OR52E2, KBTBD7,
ANXA10, MMP25, MAPKAP1, STYX, OR4C12, RNF138, ZNF839, PSMA8, OR8G3, FANCL, QARS1, UGT1A6, XBP1, NRDE2, CCDC198, PPP1R2B, DENND4A, CEP135, MTCL3, VPREB1, ZNF597, MYO1E, DBR1, MAP3K4, IL17D,
OR4K5, GATB, NSFL1C, PTRHD1, ELOF1, PLS1, DEFB110, TASP1, OTX2, IL7R, SPATA13, MEF2C, DDO, OR4A47, MAGEB16, CDH9, CATSPERB, OR10V1, RBM24, HMGXB4, OR52N4, OR2D3, KCNJ3, SIRT7, PRR11,
RIOK3, LHFPL3, ACSM1, CNNM1, HOXC11, G2E3, KLHL31, TAF9, CETN3, DMRT1, TATDN2, CACYBP, CEP44, FBXO8, MYCBP2, HAX1, MYLK3, OR52R1, CPSF6, NDUFAF5, ESF1, PSMB4, CHD9, IL2, ADCK1,
MSTN, GALM, TMPRSS11E, GJB2, CALHM5, RELA, TRAPPC3L, STK11, ELMOD3, RETSAT, HDAC2, SH3BGRL, MYLK, OGFOD1, ALG8, CCDC172, TAFA1, SLC17A5, CCR1, ALDH1A1, MTA2
